Organism: Danio rerio
Source: Gene Ontology annotations
Aspect: biological process
Evidence codes: IBA biological aspect of ancestor; IMP mutant phenotype

Genes annotated directly (4):
- kdr (kinase insert domain receptor (a type III receptor tyrosine kinase)): involved in, IBA
- npas4l (neuronal PAS domain protein 4 like): involved in, IMP PMID:27411634
- si:ch211-167j9.5 (si:ch211-167j9.5): involved in, IBA
- kdrl (kinase insert domain receptor like): involved in, IBA

Further genes annotated to more specific terms (31):
- ada2b (adenosine deaminase 2b)
- amotl2a (angiomotin like 2a)
- amotl2b (angiomotin like 2b)
- dlc (deltaC)
- eng (endoglin)
- ets1 (ETS proto-oncogene 1, transcription factor)
- ezh1 (enhancer of zeste 1 polycomb repressive complex 2 subunit)
- fbn3 (fibrillin 3)
- fn1a (fibronectin 1a)
- itga4 (integrin subunit alpha 4)
- krit1 (KRIT1 ankyrin repeat containing)
- lclat1 (lysocardiolipin acyltransferase 1)
- meis1b (Meis homeobox 1 b)
- mib1 (MIB E3 ubiquitin protein ligase 1)
- nr2f2 (nuclear receptor subfamily 2, group F, member 2)
- pou3f2b (POU class 3 homeobox 2b)
- ptger3 (prostaglandin E receptor 3 (subtype EP3))
- shha (sonic hedgehog signaling molecule a)
- shhb (sonic hedgehog signaling molecule b)
- smo (smoothened, frizzled class receptor)
- stab2 (stabilin 2)
- tcf7 (transcription factor 7)
- tcf7l1a (transcription factor 7 like 1a)
- tcf7l1b (transcription factor 7 like 1b)
- tcf7l2 (transcription factor 7 like 2)
- tjp2a (tight junction protein 2a (zona occludens 2))
- tjp3 (tight junction protein 3)
- tll1 (tolloid-like 1)
- tnfrsf19 (tumor necrosis factor receptor superfamily, member 19)
- tnfrsf21 (tumor necrosis factor receptor superfamily, member 21)
- ubiad1 (UbiA prenyltransferase domain containing 1)

GO term: endothelial cell differentiation
The process in which a mesodermal, bone marrow or neural crest cell acquires specialized features of an endothelial cell, a thin flattened cell. A layer of such cells lines the inside surfaces of body cavities, blood vessels, and lymph vessels, making up the endothelium.
Identifier: GO:0045446
Parent terms: is a epithelial cell differentiation; part of endothelium development
Child terms with annotated genes: endothelial cell development (16); cardiac endothelial cell differentiation (7); lymphatic endothelial cell differentiation (2); blood vessel endothelial cell differentiation (6); endothelial cell fate commitment (7)
